Organism: Homo sapiens
Source: miEAA, miRPathDB GO Biological process mature

microRNAs (31):
- hsa-miR-101-3p
- hsa-miR-1255a
- hsa-miR-1255b-5p
- hsa-miR-125a-5p
- hsa-miR-125b-5p
- hsa-miR-128-3p
- hsa-miR-133b
- hsa-miR-140-5p
- hsa-miR-141-3p
- hsa-miR-144-3p
- hsa-miR-15a-5p
- hsa-miR-181a-5p
- hsa-miR-184
- hsa-miR-196b-5p
- hsa-miR-199a-3p
- hsa-miR-199a-5p
- hsa-miR-200a-3p
- hsa-miR-200b-3p
- hsa-miR-200c-3p
- hsa-miR-203a-3p
- hsa-miR-214-3p
- hsa-miR-27a-3p
- hsa-miR-296-5p
- hsa-miR-326
- hsa-miR-363-3p
- hsa-miR-424-5p
- hsa-miR-451a
- hsa-miR-494-3p
- hsa-miR-497-5p
- hsa-miR-499a-3p
- hsa-miR-668-3p

microRNA set: positive regulation of organ growth
